Organism: Drosophila melanogaster
Source: FlyEnrichr library GO Biological Process 2018
Set type: genes annotated to a Gene Ontology biological process

Genes (9):
Dic2, Dic1, Dic3, Bmcp, CG16736, CG1907, CG7514, CG18418, Dic4

Set: malate transport (GO:0015743)
